Organism: Arabidopsis thaliana
Source: Gene Ontology annotations
Aspect: biological process
Evidence codes: IBA biological aspect of ancestor; IEA electronic annotation

Genes annotated directly (1):
- PMM (phosphomannomutase): involved in, IBA

Genes annotated directly: involved in, IEA (4):
AT3G26720, AT5G13980, AT5G66150, GMII

GO term: mannose metabolic process
The chemical reactions and pathways involving mannose, the aldohexose manno-hexose, the C-2 epimer of glucose. The D-(+)-form is widely distributed in mannans and hemicelluloses and is of major importance in the core oligosaccharide of N-linked oligosaccharides of glycoproteins.
Identifier: GO:0006013
Synonyms: mannose metabolism
Parent terms: is a hexose metabolic process
